protein targeting to mitochondrion
Homo sapiens, Harmonizome dataset GO Biological Process Annotations 2025

The process of directing proteins towards and into the mitochondrion, usually mediated by mitochondrial proteins that recognize signals contained within the imported protein. (Gene Ontology, GO_0006626)

Link: http://amigo.geneontology.org/amigo/term/GO:0006626
Set type: biological process
Association: gene-biological process associations from curated gene annotations
Measurement: association by literature curation

Genes (61):
- AGK (acylglycerol kinase)
- AIFM1 (apoptosis inducing factor mitochondria associated 1)
- AURKAIP1 (aurora kinase A interacting protein 1)
- BCAP31 (B cell receptor associated protein 31)
- CHCHD4 (coiled-coil-helix-coiled-coil-helix domain containing 4)
- DNAJC15 (DnaJ heat shock protein family (Hsp40) member C15)
- DNAJC19 (DnaJ heat shock protein family (Hsp40) member C19)
- DNLZ (DNL-type zinc finger)
- FBXO7 (F-box protein 7)
- FIS1 (fission, mitochondrial 1)
- GDAP1 (ganglioside induced differentiation associated protein 1)
- GRPEL1 (GrpE like 1, mitochondrial)
- GRPEL2 (GrpE like 2, mitochondrial)
- HSP90AA1 (heat shock protein 90 alpha family class A member 1)
- HSPA4 (heat shock protein family A (Hsp70) member 4)
- HSPD1 (heat shock protein family D (Hsp60) member 1)
- IMMP1L (inner mitochondrial membrane peptidase subunit 1)
- IMMP2L (inner mitochondrial membrane peptidase subunit 2)
- MFF (mitochondrial fission factor)
- MFN2 (mitofusin 2)
- MGARP (mitochondria localized glutamic acid rich protein)
- MIPEP (mitochondrial intermediate peptidase)
- MTCH1 (mitochondrial carrier 1)
- MTCH2 (mitochondrial carrier 2)
- MTX1 (metaxin 1)
- MTX2 (metaxin 2)
- NDUFA13 (NADH:ubiquinone oxidoreductase subunit A13)
- PAM16 (presequence translocase associated motor 16)
- PDZD2 (PDZ domain containing 2)
- PITRM1 (pitrilysin metallopeptidase 1)
- PMPCA (peptidase, mitochondrial processing subunit alpha)
- PMPCB (peptidase, mitochondrial processing subunit beta)
- ROMO1 (reactive oxygen species modulator 1)
- SAMM50 (SAMM50 sorting and assembly machinery component)
- TIMM10 (translocase of inner mitochondrial membrane 10)
- TIMM10B (translocase of inner mitochondrial membrane 10B)
- TIMM13 (translocase of inner mitochondrial membrane 13)
- TIMM17A (translocase of inner mitochondrial membrane 17A)
- TIMM17B (translocase of inner mitochondrial membrane 17B)
- TIMM21 (translocase of inner mitochondrial membrane 21)
- TIMM22 (translocase of inner mitochondrial membrane 22)
- TIMM23 (translocase of inner mitochondrial membrane 23)
- TIMM23B (translocase of inner mitochondrial membrane 23 homolog B)
- TIMM29 (translocase of inner mitochondrial membrane 29)
- TIMM44 (translocase of inner mitochondrial membrane 44)
- TIMM50 (translocase of inner mitochondrial membrane 50)
- TIMM8A (translocase of inner mitochondrial membrane 8A)
- TIMM8B (translocase of inner mitochondrial membrane 8 homolog B)
- TIMM9 (translocase of inner mitochondrial membrane 9)
- TOMM20 (translocase of outer mitochondrial membrane 20)
- TOMM20L (translocase of outer mitochondrial membrane 20 like)
- TOMM22 (translocase of outer mitochondrial membrane 22)
- TOMM34 (translocase of outer mitochondrial membrane 34)
- TOMM40 (translocase of outer mitochondrial membrane 40)
- TOMM40L (translocase of outer mitochondrial membrane 40 like)
- TOMM5 (translocase of outer mitochondrial membrane 5)
- TOMM6 (translocase of outer mitochondrial membrane 6)
- TOMM7 (translocase of outer mitochondrial membrane 7)
- TOMM70 (translocase of outer mitochondrial membrane 70)
- TRMT10B (tRNA methyltransferase 10B)
- TSPO (translocator protein)
